# presumptive pronephric mesoderm

Organism: Danio rerio
Source: Alliance of Genome Resources curated wild-type expression
Aspect: zebrafish anatomy

Presumptive structure part of the intermediate mesoderm, that is fated to become pronephric mesoderm.

Genes expressed here (7):
- foxj1a (forkhead box J1a): (Gastrula:Bud, RNA in situ) PMID:18956329
- foxj1b (forkhead box J1b): (Gastrula:Bud, RNA in situ) PMID:18956329
- msx3 (muscle segment homeobox 3): (Gastrula:Bud, RNA in situ) PMID:16631154
- osr1 (odd-skipped related transcription factor 1): (Gastrula:Bud, RNA in situ) PMID:17011543
- pax2a (paired box 2a): (Gastrula:Bud, RNA in situ) PMID:26528772; (Gastrula:Bud, RNA in situ) PMID:17011543; 2 more
- pax8 (paired box 8): (Gastrula:Bud, RNA in situ) PMID:16712834
- wnt8a (wingless-type MMTV integration site family, member 8a): (Gastrula:Bud, RNA in situ) PMID:28359809

Identifier: ZFA:0001070
Synonyms: nephron primordium
Parent terms: is a anatomical entity; is a presumptive structure; part of intermediate mesoderm
